Organism: Homo sapiens
Source: LncTarD

Positively regulated targets (1):
- KIF14 (kinesin family member 14): Glioma, angiogenesis(+);cell invasion(+);cell migration(+); PMID 31823805

Regulator (lncRNA or gene): PAXIP1-DT (PAXIP1 divergent transcript)
